Bupivacaine Action Pathway
Rattus norvegicus, SMPDB, Enrichment Map gene sets

Identifier: SMP0000393
Note: members projected from human orthologs

Genes (27):
- Cacnb1 (calcium voltage-gated channel auxiliary subunit beta 1)
- Fxyd2 (FXYD domain-containing ion transport regulator 2)
- Atp1b1 (ATPase Na+/K+ transporting subunit beta 1)
- Slc6a2 (solute carrier family 6 member 2)
- Kcnd2 (potassium voltage-gated channel subfamily D member 2)
- Oprm1 (opioid receptor, mu 1)
- Cacna2d2 (calcium voltage-gated channel auxiliary subunit alpha2delta 2)
- Scn1b (sodium voltage-gated channel beta subunit 1)
- Atp1a2 (ATPase Na+/K+ transporting subunit alpha 2)
- Atp1a3 (ATPase Na+/K+ transporting subunit alpha 3)
- Atp1a1 (ATPase Na+/K+ transporting subunit alpha 1)
- Slc6a3 (solute carrier family 6 member 3)
- Atp1b3 (ATPase Na+/K+ transporting subunit beta 3)
- Slc6a4 (solute carrier family 6 member 4)
- Grin1 (glutamate ionotropic receptor NMDA type subunit 1)
- Adra1a (adrenoceptor alpha 1A)
- Pomc (proopiomelanocortin)
- Chrna4 (cholinergic receptor nicotinic alpha 4 subunit)
- Atp1b2 (ATPase Na+/K+ transporting subunit beta 2)
- Pcsk2 (proprotein convertase subtilisin/kexin type 2)
- Chrnb2 (cholinergic receptor nicotinic beta 2 subunit)
- Scn10a (sodium voltage-gated channel alpha subunit 10)
- Grin2a (glutamate ionotropic receptor NMDA type subunit 2A)
- Cacna1a (calcium voltage-gated channel subunit alpha1 A)
- Atp1a4 (ATPase Na+/K+ transporting subunit alpha 4)
- Htr1a (5-hydroxytryptamine receptor 1A)
- Drd1 (dopamine receptor D1)
